embryonic lethality, incomplete penetrance
Rattus norvegicus, Rat Genome Database, Mammalian Phenotype annotations

the appearance of lower than Mendelian ratios of organisms of a given genotype due to death of some, but not all of the organisms within the embryonic period prior to the completion of organogenesis (Mus: prior to E14)

Identifier: MP:0011102
Synonyms: partial embryonic lethality
Parent terms: is a embryonic lethality; is a prenatal lethality prior to heart atrial septation, incomplete penetrance

Genes whose perturbation gives this phenotype (1):
- Zbtb16 (zinc finger and BTB domain containing 16): PMID:27727328
